Organism: Homo sapiens
Source: Harmonizome dataset COMPARTMENTS Text-mining Protein Localization Evidence Scores
Set type: cellular component
Association: protein-cellular component associations from automated text-mining of biomedical literature
Measurement: association by text-mining

Genes (69):
- PNN (pinin, desmosome associated protein)
- HAPLN4 (hyaluronan and proteoglycan link protein 4)
- TNR (tenascin R)
- BCAN (brevican)
- PNISR (PNN interacting serine and arginine rich protein)
- HAPLN1 (hyaluronan and proteoglycan link protein 1)
- NCAN (neurocan)
- ACAN (aggrecan)
- SRRM2 (serine/arginine repetitive matrix 2)
- PTPRZ1 (protein tyrosine phosphatase receptor type Z1)
- FOXJ3 (forkhead box J3)
- VCAN (versican)
- FOXN3 (forkhead box N3)
- RNPS1 (RNA binding protein with serine rich domain 1)
- SLC37A2 (solute carrier family 37 member 2)
- PDCL2 (phosducin like 2)
- VNN2 (vanin 2)
- PDCL (phosducin like)
- ESRP1 (epithelial splicing regulatory protein 1)
- PVALB (parvalbumin)
- RNGTT (RNA guanylyltransferase and 5'-phosphatase)
- SRSF4 (serine and arginine rich splicing factor 4)
- ARHGEF11 (Rho guanine nucleotide exchange factor 11)
- PORCN (porcupine O-acyltransferase)
- DUSP3 (dual specificity phosphatase 3)
- SEMA3A (semaphorin 3A)
- EVC (EvC ciliary complex subunit 1)
- NOVA2 (NOVA alternative splicing regulator 2)
- NOC2L (NOC2 like nucleolar associated transcriptional repressor)
- CTNNA3 (catenin alpha 3)
- DNPH1 (2'-deoxynucleoside 5'-phosphate N-hydrolase 1)
- SRSF5 (serine and arginine rich splicing factor 5)
- PERP (p53 apoptosis effector related to PMP22)
- PKP4 (plakophilin 4)
- CLK1 (CDC like kinase 1)
- ITGA2 (integrin subunit alpha 2)
- TBCE (tubulin folding cofactor E)
- PTPRF (protein tyrosine phosphatase receptor type F)
- PLXNA1 (plexin A1)
- HAS3 (hyaluronan synthase 3)
- PHGDH (phosphoglycerate dehydrogenase)
- SRSF2 (serine and arginine rich splicing factor 2)
- OTX2 (orthodenticle homeobox 2)
- CTBP2 (C-terminal binding protein 2)
- NFKB1 (nuclear factor kappa B subunit 1)
- TSHB (thyroid stimulating hormone subunit beta)
- F2 (coagulation factor II, thrombin)
- CTBP1 (C-terminal binding protein 1)
- STAB2 (stabilin 2)
- SHANK2 (SH3 and multiple ankyrin repeat domains 2)
- LGALS3BP (galectin 3 binding protein)
- DSC2 (desmocollin 2)
- PTH1R (parathyroid hormone 1 receptor)
- DSC3 (desmocollin 3)
- DSG2 (desmoglein 2)
- ESRRA (estrogen related receptor alpha)
- LYVE1 (lymphatic vessel endothelial hyaluronan receptor 1)
- MTA1 (metastasis associated 1)
- RTN4R (reticulon 4 receptor)
- HNF4A (hepatocyte nuclear factor 4 alpha)
- LARS1 (leucyl-tRNA synthetase 1)
- RBFOX3 (RNA binding fox-1 homolog 3)
- MC4R (melanocortin 4 receptor)
- MCAM (melanoma cell adhesion molecule)
- NPPB (natriuretic peptide B)
- NME4 (NME/NM23 nucleoside diphosphate kinase 4)
- PIGR (polymeric immunoglobulin receptor)
- CALB2 (calbindin 2)
- MYBPC1 (myosin binding protein C1)

Gene set: perineuronal net
A dense extracellular matrix (ECM) structure that forms around many neuronal cell bodies and dendrites late in development and is responsible for synaptic stabilization in the adult brain. (Gene Ontology, GO_0072534)
